Sp1 (Sp1 transcription factor) (part 3 of 4)
Rattus norvegicus, UniBind robust binding sites

Method: ChIP-seq peaks with a well-placed motif match, within 1000 bases of a transcription start site

Genes with a site, most supported first, continued:
ENSRNOG00000038218, Naa15, Rab33b, Setd7, Cog6, Lhfpl6, Nhlrc3, Proser1, Supt20h, Exosc8, Alg5, Spart, Wwtr1, Commd2, Rnf13, Tsc22d2, Serp1, Eif2a, Selenot, Siah2, Med12l, P2ry1, ENSRNOG00000052971, ENSRNOG00000014420, AABR07010787.1,
Dhx36, Miso1, Slc33a1, Gmps, Tiparp, ENSRNOG00000054441, Lekr1, Shox2, Mlf1, Gfm1, Rarres1, Mfsd1, C2h3orf80, ENSRNOG00000028561, Ift80, Smc4, Trim59, Kpna4, ENSRNOG00000058126, Nmd3, Sptssb, Schip1, Pdcd10, Serpini1, Golim4,
Rapgef2, Fnip2, Etfdh, C2h4orf46, Tmem144, Pdgfc, ENSRNOG00000052251, Asic5, Map9, Rbm46, Fgg, Fga, Fgb, Plrg1, Tmem131l, Arfip1, ENSRNOG00000061118, ENSRNOG00000062224, Gatb, Fhip1a, Sh3d19, Rps3a, Lrba, Dclk2, Cd1d1,
Kirrel1, Etv3, Pear1, Ntrk1, Prcc, Hdgf, Mrpl24, Isg20l2, Mettl25b, Crabp2, Gpatch4, Naxe, Iqgap3, Mef2d, Rhbg, Cct3, Tsacc, Glmp, Tmem79, Smg5, Pmf1, Slc25a44, Sema4a, Lmna, Mex3a,
ENSRNOG00000041875, Lamtor2, Ubqln4, ENSRNOG00000062128, Ssr2, Arhgef2, Khdc4, Syt11, Msto1, Dap3, Ash1l, Rusc1, Hcn3, Scamp3, Entrep3, Gba1, Mtx1, Thbs3, Muc1, Krtcap2, Trim46, Dpm3, Slc50a1, Efna1, Efna3,
Efna4, Adam15, Zbtb7b, Shc1, Cks1b, Pygo2, Pmvk, Adar, Ube2q1, Il6r, Atp8b2, Hax1, Ltap1, Ubap2l, Tpm3, Rps27, Rab13, Jtb, Slc39a1, Crtc2, Slc27a3, Ints3, Npr1, Ilf2, Snapin,
Chtop, ENSRNOG00000012393, S100a16, Loricrin, S100a10, Them4, C2cd4d, Tdrkh, Mrpl9, Snx27, Tuft1, Cgn, Pogz, Psmb4, LOC120101375, Rfx5, Pi4kb, Psmd4, Pip5k1a, Vps72, Scnm1, Lysmd1, Mllt11, Cdc42se1, Prune1,
Cers2, ENSRNOG00000057843, ENSRNOG00000052421, Arnt, Golph3l, Ensa, Adamtsl4, Tars2, Rprd2, Prpf3, Mrps21, Ciart, Aph1a, Ca14, Anp32e, Plekho1, Vps45, Otud7b, Mtmr11, Sf3b4, Sv2a, Bola1, ENSRNOG00000030736, ENSRNOG00000045753, ENSRNOG00000060042,
ENSRNOG00000047898, ENSRNOG00000060619, ENSRNOG00000052555, ENSRNOG00000054132, ENSRNOG00000053081, Hist1h4m, ENSRNOG00000059093, ENSRNOG00000060366, ENSRNOG00000061732, ENSRNOG00000051920, ENSRNOG00000060836, ENSRNOG00000051852, Hjv, Txnip, AABR07012592.1, Polr3gl, Lix1l, Rbm8a, Pex11b, Ankrd35, Pias3, Rnf115, Polr3c, Gphra, Acp6,
Chd1l, Fmo5, Prkab2, Sec22b, Notch2, Hmgcs2, Phgdh, Hsd3b5, Hao2, Tbx15, Wdr3, Gdap2, ENSRNOG00000015222, Man1a2, Trim45, Ttf2, Ptgfrn, Igsf3, Atp1a1, Slc22a15, Vangl1, Tspan2, Sike1, Nras, Dennd2c,
Bcas2, Trim33, Olfml3, Hipk1, Dclre1b, Ap4b1, Rsbn1, Phtf1, Magi3, Lrig2, Slc16a1, Ppm1j, Rhoc, Mov10, Capza1, St7l, Cttnbp2nl, Ddx20, Dennd2d, Cept1, Dram2, Lrif1, ENSRNOG00000052798, Kcna3, Lamtor5,
Rbm15, Strip1, Ahcyl1, Gstm7, ENSRNOG00000019017, AC097845.1, Gstm1, Gstm4, Ampd2, Gnai3, Amigo1, Cyb561d1, Sypl2, Psma5, Sort1, Psrc1, Celsr2, Sars1, Elapor1, Scarna2, ENSRNOG00000042160, Taf13, Wdr47, Clcc1, Gpsm2,
Stxbp3, Prpf38b, Henmt1, Eeig2, Slc25a24, Vav3, Rnpc3, S1pr1, Dph5, Slc30a7, Extl2, Cdc14a, Rtca, Dbt, Trmt13, Sass6, Slc35a3, ENSRNOG00000061832, Agl, Snx7, Dpyd, Ptbp2, Rwdd3, Alg14, Cnn3,
F3, Abcd3, Arhgap29, AABR07013165.1, Gclm, Dnttip2, ENSRNOG00000040385, Bcar3, Fnbp1l, Pde5a, Arln, Usp53, Sec24d, Mettl14, Prss12, LOC120101240, Mcub, Sec24b, ENSRNOG00000053168, Camk2d, Larp7, Alpk1, Ap1ar, Fam241a, Pitx2,
Gar1, Cfi, Pla2g12a, Etnppl, Lef1, Hadh, Cyp2u1, Papss1, Aimp1, Tbck, Npnt, Gstcd, Ppa2, Tet2, Cxxc4, Cenpe, Bdh2, Cisd2, Manba, Slc39a8, Ppp3ca, Ddit4l, H2az1, Dnajb14, Lamtor3,
Trmt10a, Adh1c, Adh4, Metap1, Mir1956, Eif4e, Tspan5, Stpg2, Pdlim5, Gbp2, Pkn2, Lmo4, Hs2st1, Selenof, Sh3glb1, Odf2l, Znhit6, Ccn1, Ddah1, Bcl10, C2h1orf52, Syde2, Ctbs, Spata1, ENSRNOG00000015936,
Dnase2b, Uox, Prkacb, ENSRNOG00000059921, Ptgfr, Dnajb4, Fubp1, Pigk, St6galnac3, Snord45c, Acadm, Lhx8, Cryz, Tyw3, Fpgt, Lrriq3, Zranb2, Ptger3, ENSRNOG00000057089, Lrrc40, Srsf11, Wls, ENSRNOG00000050210, Tmlhe, Gabbr1,
Zfp57, ENSRNOG00000052586, Ppp1r11, Rnf39, Trim15, Trim26, Trim39, Rpp21, ENSRNOG00000062036, RT1-S3, RT1-T24-4, Gnl1, Prr3, Abcf1, Mrps18b, Ppp1r10, Atat1, ENSRNOG00000000812, Dhx16, ENSRNOG00000000816, Ppp1r18, Mdc1, Tubb5, Flot1, Gtf2h4,
Vars2, RT1-CE2, AABR07044383.1, Ring1, Mir219a1, Hsd17b8, Rxrb, Slc39a7, RT1-DOa, Tap1, Psmb9, Psmb8, Gpsm3, Ager, Agpat1, Rnf5, Ppt2, Fkbpl, Atf6b, ENSRNOG00000052039, Dxo, Whr1, Nelfe, Skic2, ENSRNOG00000000419,
ENSRNOG00000051158, Cfb, ENSRNOG00000000418, Ehmt2, Slc44a4, Neu1, ENSRNOG00000031090, ENSRNOG00000050183, ENSRNOG00000061639, Ddx39b, Snord84, Nfkbil1, Atp6v1g2, ENSRNOG00000054031, Snord48, Hspa1a, ENSRNOG00000000723, ENSRNOG00000039744, Hspa1l, ENSRNOG00000061483, Lsm2, ENSRNOG00000058678, Vars1, Msh5, Clic1,
LOC120099048, Ddah2, Abhd16a, Csnk2b, Gpank1, G4, Apom, Bag6, ENSRNOG00000057778, Prrc2a, LOC134478792, RT1-A1, ENSRNOG00000061998, RT1-CE1, Vps52, ENSRNOG00000028505, Rps18, Pfdn6, Wdr46, Rgl2, Zbtb22, Daxx, Kifc1, Phf1, Cuta,
Zbtb9, Itpr3, Uqcc2, Lhfpl5, Srpk1, Mapk14, Mapk13, Brpf3, Pnpla1, ENSRNOG00000062065, Kctd20, Stk38, Srsf3, ENSRNOG00000061950, Cdkn1a, Ppil1, C20h6orf89, Pi16, Mtch1, Smim29, Nudt3, Rps10, Pacsin1, Ilrun, Snrpc,
Bltp3a, Anks1a, Def6, Ppard, Fance, Rpl10a, Tead3, Rnf8, Cmtr1, ENSRNOG00000000531, Zfand3, Glo1, Abcg1, Slc37a1, Wdr4, Ndufv3, Cbs, U2af1, ENSRNOG00000054555, Sik1, Hsf2bp, Rrp1b, ENSRNOG00000049970, Pdxk, Cstb,
Rrp1, Agpat3, Trappc10, Pwp2, Gatd3a, Icoslg, Pfkl, Cfap410, Ube2g2, Sumo3, Pttg1ip, Adarb1, Pofut2, Col18a1, Slc19a1, Pcbp3, Col6a2, Lss, Mcm3ap, Ybey, Pcnt, ENSRNOG00000060382, Dip2a, Prmt2, Gstt1,
Gstt3, ENSRNOG00000001239, Cabin1, Susd2, Lrrc75b, Gucd1, Snrpd3, Upb1, Specc1l, Bcr, Zwint, Ipmk, Cisd1, Ube2d1, Tfam, Phyhipl, Ccdc6, Cdk1, Rhobtb1, Cabcoco1, Arid5b, Tmem26, Rtkn2, ENSRNOG00000000639, Egr2,
Nrbf2, Jmjd1c, Reep3, Herc4, Dnajc12, Ak6, Hnrnph3, Slc25a16, Rwdd1, Dse, Gcc2, Ranbp2, Ccdc138, Edar, ENSRNOG00000048831, Septin10, P4ha1, Pla2g12b, Mcu, Micu1, Dnajb12, Ddit4, Anapc16, Ascc1, Psap,
Slc29a3, Unc5b, Pcbd1, Eif4ebp2, Lrrc20, Sar1a, Tysnd1, Tspan15, Supv3l1, Vps26a, Srgn, Kifbp, Ddx21, Ddx50, Zup1, Kpna5, Dcbld1, Gopc, ENSRNOG00000061091, Nus1, Cep85l, Asf1a, Mcm9, Fam184a, Man1a1,
Tbc1d32, Gja1, Hsf2, Serinc1, Fabp7, Smpdl3a, Tspyl1, Tspyl4, Nt5dc1, Frk, Marcks, Hdac2, Tube1, Fam229b, Fyn, Rev3l, Slc60a2b, Rpf2, Gtf3c6, ENSRNOG00000059255, U3l5, Amd1, Cdk19, Fig4, Ak9,
Zbtb24, Smpd2, Ppil6, Cd164, Sesn1, Cep57l1, Armc2, ENSRNOG00000060212, Afg1l, Snx3, Ostm1, Sec63, Sobp, 9030612E09Rikl, Pdss2, Mtres1, Cd24, Cdc40, Wasf1, Rtn4ip1, Qrsl1, Prdm1, Prep, Lin28b, Hace1,
Ascc3, ENSRNOG00000053209, Spopl, Psd4, Ehmt1, Arrdc1, Zmynd19, Dph7, Pnpla7, ENSRNOG00000029875, Nsmf, Nrarp, Tor4a, Nelfb, Tubb4b, Ndor1, Tmem203, Tprn, Ssna1, Anapc2, Man1b1, Uap1l1, Sapcd2, Entpd2, Fut7,
Abca2, Paxx, Fbxw5, Lcn12, Traf2, Edf1, ENSRNOG00000016723, Rabl6, Tmem141, Bmyc, Camsap1, ENSRNOG00000057097, Ubac1, Nacc2, ENSRNOG00000052706, Tmem250, Lhx3, Qsox2, Gpsm1, Dnlz, Entr1, Pmpca, Inpp5e, Sec16a, Notch1,
Rnu6-198, ENSRNOG00000060771, Egfl7, Agpat2, LOC120102017, ENSRNOG00000054612, LOC134478804, AC111292.6, Stkld1, Surf4, Rexo4, Cacfd1, Vav2, LOC120102096, Rxra, Col5a1, ENSRNOG00000057465, Mrps2, Ralgds, Gtf3c5, Ddx31, Gtf3c4, Cfap77, Ttf1, Med27,
Coq4, Trub2, Slc27a4, Urm1, AC114363.1, Odf2, Gle1, Sptan1, Dync2i2, Pkn3, Zdhhc12, Zer1, Tbc1d13, Endog, Spout1, Lrrc8a, Phyhd1, Dolk, Sh3glb2, Miga2, Dolpp1, Crat, Ptpa, Ier5l, ENSRNOG00000047244,
Aif1l, ENSRNOG00000059375, Ntmt1, Asb6, Tor1b, Tor1a, C3h9orf78, Usp20, Abl1, Exosc2, Fubp3, Ass1, LOC120102084, Gpr107, Fam78a, Plpp7, Pomt1, Uck1, ENSRNOG00000060208, Golga2, Swi5, Dnm1, Ciz1, Bbln, Ptges2,
Slc25a25, Naif1, Eeig1, ENSRNOG00000049110, St6galnac4, St6galnac6, Eng, Cdk9, ENSRNOG00000047998, ENSRNOG00000049532, Sh2d3c, Tor2a, Ptrh1, Ttc16, Cfap157, Stxbp1, Niban2, Rpl12, Slc2a8, Angptl2, Ralgps1, Lmx1b, Mapkap1, Gapvd1, Hspa5,
ENSRNOG00000059802, Fbxw2, Psmd5, Cutal, Traf1, Cntrl, Rab14, Stom, Ndufa8, Morn5, Rbm18, Mrrf, Zbtb6, Zbtb26, Rabgap1, Lhx2, Nek6, Psmb7, Olfml2a, Wdr38, Rpl35, Arpc5l, Golga1, Scai, Ppp6c,
Kynu, Acvr2a, Orc4, Epc2, Mmadhc, Rnd3, ENSRNOG00000004673, Nmi, Rif1, Arl5a, Stam2, Prpf40a, Arl6ip6, Rprm, Nr4a2, ENSRNOG00000049377, Acvr1c, Upp2, Ccdc148, Tanc1, Wdsub1, Marchf7, Cd302, ENSRNOG00000048524, Tank,
Psmd14, Dpp4, Ifih1, Gca, Grb14, Cobll1, Ttc21b, Stk39, Cers6, Nostrin, Spc25, Bbs5, Fastkd1, Ppig, Phospho2, Cfap210, Ssb, Mettl5, Ubr3, Sp5, Erich2, Gad1, ENSRNOG00000055853, ENSRNOG00000060572, Mettl8,
Dcaf17, Dync1i2, Hat1, Metap1d, Dlx1, Dlx2, Itga6, Pdk1, Cdca7, Sp3, Ola1, Scrn3, Cirsr, Gpr155, Atf2, Atp5mc3, Lnpk, Hoxd13, Hoxd9, Mir10b, Mtx2, Hnrnpa3, ENSRNOG00000058977, Nfe2l2, Agps,
Ift70b, Pde11a, Rbm45, Prkra, Ccdc141, Ube2e3, Itprid2, Dnajc10, Nup35, Zc3h15, Itgav, Selenoh, Tmx2, Med19, Clp1, Serping1, Timm10, Slc43a1, Rtn4rl2, Slc43a3, P2rx3, Ssrp1, Ptprj, Nup160, Fnbp4,
Mtch2, Ndufs3, Kbtbd4, Ptpmt1, Psmc3, Slc39a13, Madd, Acp2, Ddb2, Pacsin3, Arfgap2, Cstpp1, Lrp4, Arhgap1, ENSRNOG00000043204, Ambra1, Dgkz, Creb3l1, ENSRNOG00000059886, Large2, Pex16, Cry2, Slc35c1, Chst1, Prdm11,
Tp53i11, Cd82, Ext2, Accs, C3h11orf96, Alkbh3, Hsd17b12, Ttc17, Api5, Traf6, Commd9, Trim44, Pdhx, Apip, Cat, Nat10, Caprin1, Lmo2, Fbxo3, Cd59b, C3h11orf91, Hipk3, Cstf3, Tcp11l1, Depdc7,
Qser1, Prrg4, Eif3m, Wt1, ENSRNOG00000054235, Them7, Rcn1, Pax6, Elp4, Dnajc24, Arl14ep, ENSRNOG00000004926, Kif18a, Bdnf, ENSRNOG00000045698, Lgr4, Ccdc34, Bbox1, Lpcat4, Nop10, Emc4, Katnbl1, Emc7, Scg5, Arhgap11a,
Aqr, Dph6, Cdin1, ENSRNOG00000005209, Fam98b, Fsip1, Gpr176, Eif2ak4, Srp14, Bub1b, ENSRNOG00000042446, ENSRNOG00000055241, Ccdc9b, Disp2, Ivd, Chst14, Ccdc32, Rad51, Rmdn3, Gchfr, ENSRNOG00000025980, Dnajc17, Zfyve19, Rhov, Vps18,
Dll4, Chac1, Chp1, Exd1, Nusap1, Oip5, Ndufaf1, Rtf1, Itpka, Rpap1, Tyro3, Mapkbp1, Jmjd7, Ehd4, Vps39, Tmem87a, Ganc, ENSRNOG00000060187, Stard9, Cdan1, Ttbk2, Tmem62, ENSRNOG00000061523, Ccndbp1, Lcmt2,
Tubgcp4, Tp53bp1, Map1a, Ckmt1, Pdia3, Catsper2, Ell3, ENSRNOG00000015277, Serinc4, ENSRNOG00000015703, Ppip5k1, Wdr76, Frmd5, Golm2, Eif3j, Spg11, B2m, Sord, Duoxa1, Shf, Gatm, Afg2b, Coxfa4l3, Bloc1s6, Sema6d,
Myef2, Dut, Eid1, Secisbp2l, Cops2, Galk2, Fam227b, Slc27a2, Gabpb1, Usp8, Ap4e1, Ncaph, Itpripl1, Snrnp200, Ciao1, ENSRNOG00000022727, Stard7, Dusp2, Adra2b, Mrps5, Nphp1, Bub1, Bcl2l11, Anapc1, Mertk,
Tmem87b, Zc3h8, Zc3h6, Ttl, Polr1b, Chchd5, Slc20a1, Ckap2l, Sirpa, Snrpb, Nop56, Snord110, Idh3b, Pced1a, Vps16, Ptpra, Mrps26, Ubox5, Lzts3, Ddrgk1, Itpa, Slc4a11, Dnaaf9, Atrn, Adissp,
Cenpb, Cdc25b, Ap5s1, Mavs, Pank2, Smox, Prnp, Rassf2, ENSRNOG00000021263, Pcna, Cds2, Gpcpd1, ENSRNOG00000060117, Trmt6, Mcm8, Crls1, ENSRNOG00000021276, Hao1, Tmx4, Ankef1, Mkks, Slx4ip, Jag1, Tasp1, Esf1,
Ndufaf5, Macrod2, Flrt3, Snrpb2, Dstn, Rrbp1, Snx5, Mgme1, Kat14, Zfp133, Polr3f, Sec23b, Smim26, Dtd1, Naa20, Crnkl1, Cfap61, Ralgapa2, Kiz, Xrn2, Nkx2-4, Cd93, Nxt1, Gzf1, Napb,
Cst3, Apmap, Acss1, Entpd6, ENSRNOG00000056483, Pygb, Abhd12, Gins1, Nanp, Nsfl1c, Fkbp1a, Fam110a, Srxn1, Csnk2a1, Tbc1d20, Rbck1, Trib3, ENSRNOG00000007520, Hm13, Id1, Bcl2l1, Tpx2, Ttll9, Pdrg1, Ccm2l,
Tm9sf4, Plagl2, Pofut1, Kif3b, Commd7, Dnmt3b, Mapre1, Cdk5rap1, Snta1, Cbfa2t2, Sms-ps2, C3h20orf144, Actl10, Necab3, Pxmp4, Chmp4b, Raly, Eif2s2, Ahcy, Dynlrb1, Map1lc3a, Pigu, Tp53inp2, LOC120102001, Ggt7,
Acss2, Gss, Trpc4ap, Edem2, Procr, Eif6, Uqcc1, Ergic3, Scand1, Epb41l1, Aar2, Myl9, Tgif2, Rab5if, Dsn1, Mtcl2, Samhd1, Mroh8, Rpn2, Manbal, Ctnnbl1, Rprd1b, Tgm2, Lbp, ENSRNOG00000058515,
Actr5, Ppp1r16b, Sack1d, Dhx35, Mafb, Plcg1, Chd6, Srsf6, Mybl2, Tox2, Oser1, Fitm2, ENSRNOG00000058278, Hnf4a, Ttpal, Serinc3, Pkig, ENSRNOG00000059169, Ada, Ywhab, Tomm34, Sdc4, Sys1, Pigt, Dnttip1,
Wfdc3, Ube2c, ENSRNOG00000053247, Acot8, Zswim3, Neurl2, Ctsa, Pltp, Zfp335, Slc12a5, Ncoa5, Cd40, Slc35c2, Elmo2, Slc13a3, Tp53rka, Ncoa3, ENSRNOG00000057352, Prex1, Tp53rkb, Arfgef2, Cse1l, Stau1, Ddx27, Znfx1,
Snord12c, Kcnb1, B4galt5, LOC120101999, Slc9a8, Spata2, Rnf114, Snai1, Ube2v1, Cebpb, Ptpn1, Pard6b, Adnp, Dpm1, Mocs3, Kcng1, Nfatc2, Zfp64, Mims2, Cstf1, Rtf2, Tfap2c, Bmp7, Rae1, Pck1,
ENSRNOG00000058726, Pmepa1, Rab22a, Vapb, Stx16, Npepl1, ENSRNOG00000047374, Nelfcd, Ctsz, Atp5f1e, Prelid3b, Fam217b, Ppp1r3d, Lsm14b, Psma7, Ss18l1, Hrh3, Osbpl2, Adrm1, Lama5, Rps21, Cables2, Slco4a1, ENSRNOG00000010180, Slc17a9,
Ythdf1, Arfgap1, Ppdpf, Helz2, Gmeb2, Rtel1, Arfrp1, Zgpat, Zbtb46, ENSRNOG00000015122, Dnajc5, Uckl1, Zfp512b, Prpf6, Tcea2, Rgs19, Pcmtd2, Polr3k, Insig1, Rnf32, ENSRNOG00000057275, Nom1, Ube3c, Dnajb6, ENSRNOG00000061925,
Xrcc2, Rpl10a-ps9, Kmt2c, Galnt11, AABR07059168.1, Prkag2, Rheb, Chpf2, Abcf2, Agap3, Tmub1, Cdk5, Abcb8, Nos3, Nup42, Klhl7, Hycc1, Tomm7, Rint1, Pus7, ENSRNOG00000044267, Srpk2, ENSRNOG00000040214, Orc5, Dnajc2,
Pmpcb, Napepld, Armc10, Fbxl13, Fam185a, Gsap, Ptpn12, Rsbn1l, Tmem60, Phtf2, ENSRNOG00000052731, Gnai1, Sema3c, Hgf, Cacna2d1, Pclo, Dmtf1, Tmem243, Crot, Abcb1a, Rundc3b, ENSRNOG00000008513, Slc25a40, Steap1, Steap2,
Cfap69, Gtpbp10, ENSRNOG00000016242, Cyp51, Akap9, Mterf1, Ankib1, Krit1, Gatad1, Rbm48, Pex1, Fam133b, Vps50, Bet1, Casd1, Pon1, Pon3, Pon2, Pdk4, Sem1, Sdhaf3, Asns, C1galt1, Mios, Rpa3,
Umad1, Ica1, Tmem106b, Samtor, ENSRNOG00000060069, Foxp2, Cttnbp2, Tes, Capza2, St7, ENSRNOG00000058677, Tspan12, Ing3, Cped1, Fam3c, Fezf1, Cadps2, ENSRNOG00000005698, Wasl, Gpr37, Pot1, Zfp800, Gcc1, Snd1, Rbm28,
Prrt4, Impdh1, Calu, Ccdc136, ENSRNOG00000007392, Tnpo3, Tspan33, Smo, Ahcyl2, Strip2, Ube2h, Zc3hc1, Klhdc10, Ssmem1, Tmem209, Cep41, Mest, Copg2, Klf14, Mkln1, Podxl, Chchd3, Exoc4, Slc35b4, Akr1b1,
Bpgm, Agbl3, Cyren, Wdr91, Cnot4, Nup205, ENSRNOG00000046109, Mtpn, ENSRNOG00000052478, Creb3l2, Akr1d1, Kiaa1549, ENSRNOG00000013944, ENSRNOG00000013948, Ift56, Ubn2, Fmc1, Luc7l2, Klrg2, Hipk2, Parp12, Slc37a3, Mkrn1, Adck2, Ndufb2,
Braf, Agk, Dennd11, Ssbp1, Ephb6, Gstk1, Casp2, Zyx, Epha1, Tcaf1, Tpk1, Cul1, Ezh2, Y_RNA, Pdia4, Zfp398, Zfp282, Zfp212, Zfp956, Zfp746, Krabd3, Zfp467, Atp6v0e2, Lrrc61, Rarres2,
Repin1, Zfp775, Tmem176b, Tmem176a, Malsu1, Igf2bp3, Tra2a, Ccdc126, Fam221a, Pals2, Cycs, Spmip4, Cbx3, Skap2, Hibadh, Tax1bp1, Creb5, Tril, Chn2, Prr15, Wipf3, Plekha8, Mturn, Znrf2, Nod1,
Ggct, Gars1, Mindy4, Lsm5, Avl9, Kbtbd2, Fkbp9, Nt5c3a, Lancl2, Pyurf, Herc6, Ppm1k, Abcg2, Herc3, Fam13a, Smarcad1, Mad2l1, Gadd45a, Serbp1, Rpia, Eif2ak3, Thnsl2, Krcc1, ENSRNOG00000057074, Rmnd5a,
Rnf103, Chmp3, Kdm3a, Mrpl35, Immt, Ptcd3, Polr1a, St3gal5, Atoh8, ENSRNOG00000052430, C4h2orf68, Tmem150a, Ggcx, Mat2a, Retsat, Elmod3, Tgoln2, Tcf7l1, ENSRNOG00000042499, Suclg1, Gcfc2, Mrpl19, Eva1a, Pole4, Hk2,
Dok1, Loxl3, Aup1, Htra2, Dqx1, Mthfd2, Mob1a, Bola3, Tet3, Dguok, Stambp, Vax2, Ankrd53, Tex261, Nagk, ENSRNOG00000014092, Zfp638, Dysf, Exoc6b, Spr, Sfxn5, Rab11fip5, Smyd5, Cct7, Pradc1,
Alms1, AC095078.1, Tgfa, Timcc, Snrpg, Pcyox1, Tia1, C4h2orf42, Pcbp1, ENSRNOG00000059100, Mxd1, Gmcl1, Anxa4, Aak1, Nfu1, Gfpt1, Prokr1, Aplf, Isy1, Cnbp, Copg1, H1f10, Rab7a, Rpn1, Gata2,
Eefsec, ENSRNOG00000041892, Mgll, Abtb1, Tpra1, Chchd6, Txnrd3, Chst13, Uroc1, Zxdc, Cfap100, Klf15, Nup210, Hdac11, Tmem43, Chchd4, Xpc, Lsm3, Slc41a3, Slc6a6, Ccdc174, Mrps25, Rbsn, Adamts9, Slc25a26,
Kbtbd8, Suclg2, Eogt, Tmf1, Uba3, Arl6ip5, Mitf, Eif4e3, Ppp4r2, Pdzrn3, Trnt1, LOC120102573, Crbn, Setmar, Sumf1, Itpr1, Bhlhe40, Arl8b, Edem1, Lmcd1, Ssuh2, Thumpd3, Setd5, Mtmr14, Brpf1,
Ogg1, Camk1, Tada3, Arpc4, Rpusd3, Cidec, Jagn1, Il17rc, Creld1, Emc3, Brk1, Vhl, Irak2, Tatdn2, Sec13, Vgll4, Tamm41, Syn2, Pparg, Tsen2, Mkrn2, Raf1, Rpl32, Snora7b, Mbd4,
Ift122, Plxnd1, Washc2c, Zfand4, Marchf8, Zfp422, Rassf4, Cxcl12, Zfp637, Hnrnpf, Csgalnact2, Zfp248, Ankrd26, Dcp1b, Fbxl14-ps1, ENSRNOG00000054613, Erc1, Wnk1, Kdm5a, Il17ra, Hdhd5, Cecr2, Atp6v1e1, Bcl2l13, Bid,
Pex26, Usp18, Slc6a13, Slc6a12, ENSRNOG00000037188, Phc1, Foxj2, Necap1, C1rl, C1r, C1s, Lpcat3, Emg1, Phb2, Scarna12, Usp5, Cdca3, Mlf2, Cops7a, Pianp, Zfp384, Ing4, Chd4, Nop2, Iffo1,
LOC147995063, Mrpl51, Vamp1, ENSRNOG00000027552, Ltbr, Scnn1a, Tnfrsf1a, Plekhg6, Ntf3, Ndufa9, Ferry3, Rad51ap1, Tigar, Parp11, Tspan9, ENSRNOG00000057585, Foxm1, Itfg2, Fkbp4, LOC102553980, Clec2g, ENSRNOG00000057273, Gabarapl1, Magohb, Ybx3,
Smim10l1, Etv6, Lrp6, Borcs5, ENSRNOG00000007115, Cdkn1b, Hebp1, AABR07062350.1, Plbd1, ENSRNOG00000045840, Dera, Plekha5, Pyroxd1, Recql, Golt1b, Gys2, Ldhb, Kcnj8, Cmas, St8sia1, C2cd5, Etnk1, Sox5, Dnai7, ENSRNOG00000009338,
Ints13, Fgfr1op2, Tm7sf3, Med21, Ppfibp1, Mrps35, Klhl42, Ccdc91, Ergic2, Rps4x-ps13, Ipo8, Sinhcaf, Etfbkmt, Amn1, Jph1, Tmem70, Eloc, ENSRNOG00000006992, Terf1, Msc, ENSRNOG00000057247, Lactb2, Prdm14, Prex2, Arfgef1,
Cops5, Tcf24, Vcpip1, Mybl1, Rrs1, Rb1cc1, Atp6v1h, Tcea1, Lypla1, Mrpl15, Sox17, Tgs1, Tmem68, Lyn, Rps20, Snord54, ENSRNOG00000009137, Cyp7a1, Sdcbp, Tox, Ca8, Rab2a, ENSRNOG00000057656, Asph, Plekhf2,
Ndufaf6, Ccne2, Ints8, Dpy19l4, Virma, ENSRNOG00000059459, Pdp1, Triqk, Otud6b, Pip4p2, Tmem64, Decr1, Nbn, Osgin2, Ripk2, Maged2, Cpne3, Rmdn1, Ttpa, Ccnc, Tstd3, Usp45, Pnisr, Coq3, Fbxl4,
Mms22l, Klhl32, Ndufaf4, Ufl1, Manea, Epha7, Casp8ap2, Mdn1, Lyrm2, Ankrd6, Rragd, Ube2j1, Pm20d2, Pnrc1, Rngtt, Akirin2, Orc3, Rars2, Slc35a1, Smim8, Zfp292, Aco1, Rig1, Topors, Ndufb6,
Aptx, Dnaja1, Mir207, Smu1, B4galt1, Bag1, Chmp5, Nfx1, Nol6, Ube2r2, Ubap2, Dcaf12, ENSRNOG00000011990, Ubap1, Kif24, Nudt2, Myorg, Dnai1, Fam219a, Enho, ENSRNOG00000059653, Dctn3, Sigmar1, Galt, Ccl27,
Dnajb5, Vcp, Fancg, Pigo, Stoml2, Atosb, Unc13b, ENSRNOG00000060050, Tesk1, Sit1, Ccdc107, LOC148005763, Arhgef39, Tpm2, Creb3, Tln1, Rgp1, Gba2, Spag8, Hint2, Fam221b, Clta, Gne, Rnf38, Melk,
Zcchc7, Grhpr, Zbtb5, Polr1e, Fbxo10, Tomm5, Exosc3, ENSRNOG00000049164, Dcaf10, ENSRNOG00000050061, Stra6l, Tdrd7, Tstd2, Ncbp1, Trmo, Anp32b, Nans, Trim14, Coro2a, Tbc1d2, Galnt12, Sec61b, Alg2, Erp44, Zfp189,
ENSRNOG00000053615, Rnf20, Smc2, Nipsnap3b, Abca1, Slc44a1, Fsd1l, Tmem38b, Rad23b, Klf4, Abitram, Elp1, Tmem245, Epb41l4b, Ptpn3, ENSRNOG00000025558, LOC120103234, Palm2akap2, Ecpas, Ptgr1, Dnajc25, Gng10, Ptbp3, ENSRNOG00000049085, Hsdl2,
Kiaa1958, ENSRNOG00000017047, Snx30, ENSRNOG00000051078, Slc31a2, Slc31a1, Prpf4, ENSRNOG00000029785, Wdr31, Bspry, ENSRNOG00000015195, Alad, C5h9orf43, ENSRNOG00000055277, Rgs3, ENSRNOG00000060176, Ambp, Col27a1, Orm1, Akna, Whrn, ENSRNOG00000008163, Trim32, Cdk5rap2, Megf9,
Tle1, Kdm4c, Dmac1, Lurap1l, Nfib, Ttc39b, Snapc3, Psip1, Ccdc171, ENSRNOG00000054330, ENSRNOG00000006721, Haus6, Plin2, Acer2, Focad, ENSRNOG00000006335, ENSRNOG00000051484, Mtap, Cdkn2a, Cdkn2b, Dmrta1, Elavl2, Caap1, Plaa, Ift74,
Mysm1, Jun, ENSRNOG00000054667, Fggy, Hook1, AABR07049299.1, Cyp2j10, Tm2d1, Usp1, Angptl3, Dock7, Pgm1, Ak4, ENSRNOG00000054826, Leprot, ENSRNOG00000062308, Lepr, Pde4b, Dnai4, Mier1, Slc35d1, Oma1, Dab1, C8a, Fyb2,
Prkaa2, Plpp3, Usp24, Pcsk9, Dhcr24, Pars2, Ttc4, Mrpl37, Cdcp2, Tceanc2, Tmem59, Lrrc42, Ift25, Dio1, Yipf1, Ndc1, Lrp8, Magoh, Czib, Cpt2, Scp2, Echdc2, Zyg11a, Coa7, Gpx7,
Prpf38a, Cc2d1b, AABR07049554.2, Btf3l4, Txndc12, Nrdc, ENSRNOG00000052483, Osbpl9, Eps15, Rnf11, ENSRNOG00000056344, Bend5, Spata6, ENSRNOG00000035079, Foxd2, ENSRNOG00000051636, Cmpk1, ENSRNOG00000057688, Tal1, ENSRNOG00000030154, ENSRNOG00000009741, Cyp4a1, Efcab14, Atpaf1, Mob3c,
Mknk1, Rad54l, ENSRNOG00000023459, Pomgnt1, Pik3r3, Mast2, Ipp, Ccdc17, ENSRNOG00000060163, Akr1a1, Prdx1, Mmachc, Ccdc163, Tesk2, Toe1, Mutyh, Hpdl, Zswim5, Urod, Eif2b3, Btbd19, Plk3, Snord55, Rps8, Snord46,
Kif2c, ENSRNOG00000059272, ENSRNOG00000061093, LOC120103378, Tmem53, Armh1, Eri3, Dmap1, Atp6v0b, Dph2, Ipo13, Artn, St3gal3, Ptprf, Hyi, Elovl1, Cdc20, ENSRNOG00000062258, Tie1, C5h1orf210, NEWGENE_1311937, ENSRNOG00000045872, Slc2a1, Zfp691, Svbp,
C5h1orf50, P3h1, Ybx1, Ppih, Ppcs, Zmynd12, Foxo6, Ctps1, Cited4, Rims3, Exo5, Zfp69, Smap2, Zmpste24, Rlf, Ppt1, Cap1, Mfsd2a, Mycl, Trit1, Ppie, Heyl, Pabpc4, Ndufs5, Akirin1,
ENSRNOG00000017166, Rragc, Pou3f1, Utp11, Fhl3, Sf3a3, Inpp5b, Yrdc, C5h1orf122, Gnl2, Snip1, Dnali1, Meaf6, Zc3h12a, Mrps15, ENSRNOG00000026978, ENSRNOG00000025716, Stk40, Eva1b, Mnmip1, Thrap3, Map7d1, Trappc3, Col8a2, Adprs,
Ago3, Ago1, Ago4, Clspn, Psmb2, Ncdn, Kiaa0319l, Zmym4, Sfpq, Zmym1, Zmym6, Smim12, Gja4, Zscan20, ENSRNOG00000049496, Azin2, Ak2, Rnf19b, S100pbp, Yars1, Zbtb8os, Rbbp4, Bsdc1, Marcksl1, Hdac1,
Dcdc2b, Tmem234, Iqcc, Ccdc28b, Txlna, Kpna6, Khdrbs1, Col16a1, Tinagl1, Fabp3, Snrnp40, Zcchc17, Pum1, Sdc3, Mecr, Srsf4, ENSRNOG00000032018, Ythdf2, LOC120103286, Taf12, LOC120103261, ENSRNOG00000056898, Trnau1ap, Rcc1, Snora73b,
LOC120103239, Phactr4, Sesn2, Atp5if1, Dnajc8, Eya3, Xkr8, Rpa2, Ppp1r8, Stx12, Fgr, Ahdc1, Gpr3, Cd164l2, Map3k6, Tmem222, Wdtc1, Slc9a1, ENSRNOG00000047983, Tent5b, Nudc, Nr0b2, Gpatch3, Gpn2, Sfn,
Zdhhc18, Pigv, Rps6ka1, Hmgn2, Dhdds, Ubxn11, Sh3bgrl3, Cep85, Zfp593, Pdik1l, Extl1, ENSRNOG00000057698, Pafah2, Stmn1, ENSRNOG00000045542, Paqr7, Aunip, Mtfr1l, Man1c1, Ldlrap1, Maco1, Tmem50a, Rsrp1, Syf2, Clic4,
Srrm1, ENSRNOG00000036470, Rcan3, Mir6333, ENSRNOG00000027976, Srsf10, Pnrc2, Fuca1, Hmgcl, Gale, Lypla2, Pithd1, Eloa, ENSRNOG00000055279, Rpl11, Id3, Asap3, Tcea3, Hnrnpr, ENSRNOG00000022457, Kdm1a, LOC120103324, Wnt4, Cdc42, Hspg2,
Usp48, Ece1, Hp1bp3, Kif17, Ddost, Pink1, ENSRNOG00000049609, ENSRNOG00000016322, Otud3, Rnf186, Tmco4, ENSRNOG00000042696, Capzb, Slc66a1, Akr7a2, Akr7a3, Mrto4, Emc1, Ubr4, Tas1r2, Klhdc7a, ENSRNOG00000044599, ENSRNOG00000061263, ENSRNOG00000054390, Padi2
